# PHACTR3

Organism: Homo sapiens
Source: miEAA, NPInter mature

microRNAs (18):
- hsa-miR-1237-3p
- hsa-miR-1247-5p
- hsa-miR-136-3p
- hsa-miR-193b-3p
- hsa-miR-219a-1-3p
- hsa-miR-3181
- hsa-miR-3182
- hsa-miR-340-3p
- hsa-miR-4290
- hsa-miR-4293
- hsa-miR-4328
- hsa-miR-488-3p
- hsa-miR-509-3-5p
- hsa-miR-509-3p
- hsa-miR-574-3p
- hsa-miR-596
- hsa-miR-624-3p
- hsa-miR-885-3p
